PMC10940682__F10
Homo sapiens, Harmonizome dataset PFOCR Pathway Figure Associations 2024

Glycosylphosphatidylinositol anchor proteins (GPI-APs) play a role in several cellular signal transduction pathways (Pathway Figure Optical Character Recognition, )

Study: PMC10940682
Link: https://pfocr.wikipathways.org/figures/PMC10940682__F10.html
Set type: pathway
Association: protein-pathway associations extracted from figures in published literature
Measurement: association by literature curation

Genes (11):
TLR4, CD14, TNF, EGFR, STAT3, SMAD3, SMAD2, MYD88, CD27, CD109, FOLR1
